Monocytes, Pancreas
Homo sapiens, singleCellBase

Papers: Single-cell transcriptome analysis of tumor and stromal compartments of pancreatic ductal adenocarcinoma primary tumors and metastatic lesions
Tissue: Pancreas

Markers, PMID 32988401 (2):
CD68, CSF3
